Transcription factor: MTERF3 (mitochondrial transcription termination factor 3)
Species: Homo sapiens
Database: ChEA3, GTEx co-expression library
Content: the 300 genes whose expression follows the factor's most closely across GTEx samples

Co-expressed genes (300):
MRPL1, MRPL46, MRPL15, MRPS17, TIMM21, CHCHD3, MRPL58, GIN1, FASTKD2, MRPS30, NARS2, PTCD2, MRPS18B, MALSU1, TRMT61B, MIX23, ZNF41, ZC3HC1, MTRES1, MRPS28, RPF2, EIF2B3, TRMT10C, CHCHD4, MRPS31,
NDUFV2, VDAC1, TMEM126A, MRPS22, RRP15, MRPS9, QRSL1, TIMM17A, RTN4IP1, HMGN3-AS1, FXN, GTPBP8, COQ3, MRPS7, PDHX, MAPDA, HCCS, TEFM, MRPS35, MRPS18C, CCDC43, MDH2, IMMT, MRPS16, TIMM44,
PSMA3, GNPAT, RPP14, ASNSD1, SATL1, TMEM186, PARVB, DNAJA3, TIMMDC1, PET117, MRS2, RBM18, GON7, DLAT, MIMS1, FH, COPS5, ETFA, SMIM30, COX10, UQCRFS1, MRPS33, METTL2A, SMIM26, EMC6,
NDUFAF4, GFM1, MRPS10, NNT, OGFOD1, VWA8, SRL, BOLA3, TFB2M, KGD4, GOT2, MRPS23, WDR77, FASTKD5, TACO1, PSMD7, COQ5, E2F6, TIMM8A, C5orf22, HADHB, MRPL50, SCO1, SDHB, MED20,
MTIF2, MRPL44, POLR1G, GTF3A, RP9, COX17, TMEM143, DNAJC19, THAP1, PDHB, RDH14, PSMA1, COA7, MNAT1, MRPL39, PROB1, UQCRC2, AIMP2, MRPL19, ZNF480, NDUFS1, PLAA, NTAQ1, DLD, ACADM,
MTLN, MYOM1, STOML2, AFG3L2, CUL5, DTWD2, COQ6, ZNF106, UBXN2A, CKMT2, MRPS2, NDUFA9, HADHA, EIF3J, PDCD2L, MTCP1, NDUFAF1, KPNA4, NIPSNAP2, NDUFA6, UTP11, MYOM3, OPA3, NDUFA12, RIOK2,
ADSL, ACTN2, MRPS5, UBE3A, NDUFAF2, BCCIP, ABCF2, GYS1, PSMC2, ZNF485, PLPP7, CS, SMYD1, KPNA3, NDUFS4, MRPL22, DCUN1D5, PTGES3L, MRPL24, GRSF1, TAF12-DT, MRPS27, RNFT1-DT, RWDD2B, SPAG7,
GFM2, DDX1, ATP5PF, TRIM54, SUCLA2, MLYCD, NFU1, APOOL, METTL15, NDUFB3, PSMA7, ABCB7, TBCE, NDUFV3, DDX19A, PSMB5, UQCRHL, RPP25L, UNC45B, TATDN1, FUNDC2, SDHD, PAIP1, ENDOG, NUBPL,
FAM185A, TNNC1, PFKM, ZNG1B, PGM1, PDE4DIP, MRPL40, UQCC6, WDR12, POLDIP2, TPRKB, PPID, TIMM23B, LSM5, MRPL12, IDH3A, PDHA1, PSMC6, MAIP1, COX5A, TRAPPC2B, POPDC3, PUDP, MYPN, GTF3C6,
BTBD1, TIMM8B, MRPS18A, UGP2, USP28, MRPL37, MRPL13, MRPL20, SAMM50, ALPK3, NDUFS2, ZCCHC10, NDUFB10, PNPT1, MRPL47, MRPS24, MRPL2, RNASEH1, PHYH, NDUFB4, CISD1, DMAC1, LRRC2, DCAF6, OBSCN,
MYO18B, NAA15, CDC37L1, CFL2, ZCCHC4, MRPL16, CMYA5, PPTC7, YAF2, ZSCAN21, IPO7, WDCP, NDUFB5, OGDH, RPUSD4, MRPL36, ARL14EP, PDLIM5, INTS12, POPDC1, MMAA, USP13, C19orf47, DPH5, WBP4,
VDAC3, SMIM20, ALPK2, ANO5, CHAC2, MLH1, ASB2, RPAP3, BCL2L13, SLC25A4, ATP2A2, LIPT1, ANAPC10, PRKAA2, ETFDH, MTFMT, POLR3GL, NMNAT1, BYSL, TSFM, NDUFAB1, CUL4A, NOP16, GEMIN2, PCGF6
